# LEO1 (LEO1 component of Paf1/RNA polymerase II complex) (part 2 of 2)

Organism: Homo sapiens
Source: TFLink, small- and large-scale evidence

Targets, continued:
GGA2, DLAT, KMT5C, MED11, DBN1, SEC24C, FAM219B, SNRNP200, RESF1, FAM153B, AGO3, RPN1, CTF1, PPP3CC, METTL3, BOLA3, ANXA2, STX16, SLC2A8, PTMA, VARS1, METTL8, IRAK1, ALDOC, TMED7,
NOCT, RPL3, MAFK, RUFY1, GNA13, ATP6V0D1, DDX39A, SPACA6, NRL, NACA, FOSB, ZNF782, NPAS1, NDUFA7, PPL, ZC3H10, RILPL1, NFKB2, E2F8, CASP9, RPS11, NTAN1, DDX59, HVCN1, MX2,
MTMR11, ZBTB7B, OGFOD2, DONSON, NRP1, SEC63, WNT5B, PPM1A, CNBD2, PRAM1, KLF16, PHF14, EBPL, PHOX2A, MT-ATP6, PRDM15, BUD13, SLC1A4, FHL2, TMEM267, VMP1, SMIM20, NKTR, ZNF75A, RETREG2,
NDEL1, SMC3, DOC2A, PARG, CAMSAP3, STX5, NAP1L1, TSSK4, NR1I3, ITGB8, NAGK, CNKSR1, ARHGEF19, SLC7A6, ELP4, COCH, DNA2, GRAMD2B, FBRS, EIF3B, PTPA, FIZ1, RANBP9, ARRDC3, ZNF688,
OXER1, ZNF696, IP6K2, EWSR1, ZBTB25, TAPT1, EP300, CA13, NMD3, KCNE5, APEX1, NANP, D2HGDH, CHD1, AHSA2P, TRIM37, AKT1, FILIP1L, MISFA, CREM, CDK5RAP2, ERGIC3, TUBA8, CHAF1B, HOMER1,
ARHGAP5, AP3M2, CELF6, RPS5, PCYT2, PSMB10, SLC6A20, ANGPTL8, CCDC34, DYNC1LI1, NOL12, GCC2, PFDN2, NKRF, TBC1D8, SF3A1, ASCC1, SERTAD3, YTHDC1, EMC6, FBXO10, B4GALT3, ACP5, MYH7B, ADORA2A,
TICAM2, CCNP, GINS4, NEIL1, PGF, RAD23A, UQCR11, CALB1, ATXN2, SIGLECL1, UBP1, HSPA2, RCOR2, STAT1, ATF7-NPFF, CDK2AP2, DPH7, CLP1, MSMP, TBX2, KRTCAP2, KAT14, CLCN2, INPP1, DMKN,
MRPL52, POLR2M, MED20, TBC1D9, SMAD5, RFX1, PPP2R1B, DCTN6, DHRS13, FOXO1, SDF4, CHAC1, ABHD14A-ACY1, CRCP, DDX55, USP49, ST13, C9orf43, C8orf82, RNASEH2C, ABCC10, DCP1A, LSM14B, PISD, NELFA,
ARL3, ITPKC, MCM3AP, ABHD14B, TMUB2, SLC39A1, CREB1, PRR25, UBE2Q1, PSPN, PABPC1, HNRNPC, BCL2L11, DYNLT4, SINHCAF, MYO15A, SCYL1, FAM50B, NUBP1, MDN1, ERBB2, PIPOX, TACC3, SLC24A1, MTFR2,
UBE2G1, ZNF428, DDX18, FOXA3, TANGO2, MIF, OAZ1, GRHPR, HIF1AN, DGKH, PRADC1, SUN2, MIB2, HDGF, ACLY, ZDHHC5, GJC1, PHB2, SFPQ, ZNF234, NXF1, GPR21, DCAKD, HYAL2, ILKAP,
MAPDA, HDLBP, PCBP4, DNAJC14, TFEB, CDC20, ISYNA1, GPX3, MSH5, PDIA5, URGCP, RAG1, AP2S1, MEF2B, TYW3, ETV6, IRF3, SHC4, ABLIM1, RPS7, CS, EIF2D, MSL2, HSBP1L1, DENND4A,
SSBP3, TBC1D7, PCIF1, CCDC90B, PRCC, MRPL12, INTS1, MTCL1, MT-CO3, DDRGK1, DDX6, OTUD7B, RBM26, ATP8B4, ECE1, FRS2, RBM45, DBP, PAXIP1, PTK2, ISCA1, TSPAN4, PIGZ, SERPINB6, DENND2B,
AKAP9, TULP3, CPNE1, XRN1, RNF181, VHL, DNAJC9, HNRNPF, YY1, POP5, RASL11B, AURKA, OPN1SW, COQ10A, SMCHD1, TTYH2, RNF32, GDI1, PSMD6, KDM6A, DCDC2, SF3A3, NCOA4, AGPAT5, EPM2A,
ZNF225, SUPT5H, C22orf46P, FSIP2, HSP90AA1, PLOD3, AGRN, MAD2L1BP, STAM2, GPBP1, SLC27A3, MARF1, TFAP4, SFXN3, CREBZF, TTC24, ANKRD6, ECH1, NREP, PDCD2, USP19, CSTF1, RAB8A, COX19, SNAPC5,
RYBP, DIS3, MAIP1, TSSC4, CDK12, LBX2, RECQL5, POP4, ANKDD1B, STXBP4, CCDC50, RBMS1, TAF1C, CHSY1, NCAPD3, RPSA, INSR, TNFAIP1, RBMX, TLL2, DNAJB11, TRAPPC8, DEF8, PARM1, CCDC9,
TBC1D24, OBSL1, ZNF445, ATAD3B, ENTPD1, CFAP53, H2BC14, PCSK6, ZNF460, ACTR8, VCF2, PLEKHG6, DGKA, CEACAM19, ANKMY1, MGST3, CLDN7, TRIM71, USP40, HLX, POLA2, SNX17, NEUROD4, COG8, CHRAC1,
ATP6V1G2-DDX39B, ZNF148, TSACC, TRAM2, KANSL1, REEP2, RPS20, ZFP62, MTAP, FASTKD4, SF3B4, RHOF, RING1, NBEAL2, SCO2, C14orf119, RPL37, RBM3, TEX29, PROS1, BTBD6, SGMS1, CHERP, EIF3J, SOHLH2,
TRNT1, SLC26A2, POGK, CYB5R3, TBC1D2B, PFKP, WDR45, FAM171A1, DNAJC5, S100A2, URB1, RASD1, PTPRA, NDST2, MRPL2, FAM204A, PFDN6, EVA1B, CYP27B1, DYRK1A, ESPNL, TLK2, PRDX5, EIF5A, AIDA,
PPT2, GSPT1, RRAS, PRR7, DDX43, IVD, HNRNPD, TIMM23B, COPS3, RTEL1, ORMDL3, CMIP, SERINC4, RBM33, PNP, EP400P1, RPL19, ALG2, HSP90AB1, SBF1, HEATR5A, TMEM134, GLI1, LEAP2, ARAP1,
DNAJC2, H2BC15, TARDBP, PRRT2, PPIE, H4C1, APEH, USP53, MVP, MECOM, URGCP-MRPS24, IKBKE, NUP107, CRAT, NAT14, BTBD2, GLI3, FAM120C, C3, RPL36, WDR59, C1QTNF1, TAX1BP3, SAP18, SRM,
POP7, XRCC5, ZNF654, SARS2, LMBRD1, CTSK, CHMP1B, FBXO11, BLOC1S2, RANGRF, PPM1F, RANBP3, TRMT112, C22orf15, RBP5, BBOF1, DDX54, DHX15, ADAMTSL4, HERPUD1, COMMD1, ITGB5, RNH1, TBC1D5, PEAR1,
NUAK1, SEPTIN9, AMH, AGER, PODXL, MAU2, CYCS, RAPGEF2, PSMB5, CNPY4, EFCAB12, ARHGAP4, WDR45B, PLOD1, SLC39A10, GRSF1, P2RY11, GUK1, ZNF74, EGFR, FAM81A, RHOC, EPHB3, ROCK2, CCDC117,
PARP1, ZNF513, ITGA9, MANEA, ATAD2, DNMT1, DKK1, ZSCAN18, IQANK1, SCNN1A, IQSEC1, GSTO1, RBM14, SULT6B1, TMEM230, TRAPPC5, NAA38, PLA2G4F, HYKK, DNAH17, OSBPL10, PIAS3, NFATC2IP, KCNA6, RDH13,
ZFX, RABGAP1, KDM4A, C6orf47, JMJD6, PANK4, OGFOD3, GPRC5A, GCN1, SRPRB, LRRC45, RPS6KA3, RIC8B, TAF12, TRIB3, MUS81, AKT1S1, OTUD4, MKKS, LATS1, EEF1G, TPCN1, MMP14, NUP85, UQCC3,
SMIM22, H2BC13, METTL25B, DCAF8, RNF213, ARFGAP2, ZFP36, CREBBP, LOX, WDR13, RPL12, MMACHC, RNF139, SP8, NDUFA11, PPCS, ZNF527, NAB2, ASXL1, SYNRG, RREB1, RPS25, ATP5PF, PLK2, PACS1,
HMGA2, TXNL4A, TMED2, BZW1, CASKIN2, TARBP2, ZNF750, RTEL1-TNFRSF6B, RUSC2, OCRL, MYO1B, RBM8A, LTK, CDK18, CISD3, ABHD12, BOLA1, HNRNPU, BUB1B, ZFYVE21, TNS2, C12orf57, GPBAR1, MYG1, NUDCD1,
OXTR, FKBP4, RPS21, TUBGCP6, ZNF764, RPL7, PHACTR1, SREBF1, THUMPD1, SLC25A3, GMCL1, SLC2A9, BRWD1, LTBP2, CHTOP, SAR1B, BRD3, PKDCC, METTL22, TNFAIP2, USB1, HIPK1, DLG5, TJP2, DUSP28,
PLAA, FBXL20, HEXIM2, UBAP1, NUDT4, HES6, CDPF1, NAT9, COG3, GORAB, MIA3, H2AJ, NR2C2AP, TMED1, MCPH1, PRKDC, RPL23A, TCTN3, FBXO36, PICALM, SIK3, MROH1, BAZ2A, TMEM253, COPE,
P4HB, RCOR3, PABPC1L, HSD17B14, EGLN2, DNAJB12, RMC1, JUN, FTSJ1, SPTBN2, SRA1, QSER1, SH3RF2, POLD4, NCOA7, ZBTB2, PRR19, C19orf53, PRIM2, SFSWAP, ITGAE, PPP2R3B, RBL2, PLEKHA8, PPP1CA,
TCERG1, GATAD2B, HNRNPH1, C18orf32, STK10, CALM3, S100A4, ACTR10, DDX3X, SUN1, WDR83OS, LRCH3, STT3B, ARMC7, ITGA2B, HNRNPDL, NDRG2, BANP, LMO4, SBDS, GPC1, ACY1, SLC3A2, ZNF710, DMTN,
HINT2, SIPA1L3, ARRDC2, LRRC24, ACAT1, STOML2, RIF1, GGN, POU2F2, CORO6, C17orf107, POLR2E, HSCB, USP5, SLC16A1, EDEM1, ZNF263, LIPT1, STEAP1, GLCCI1, C15orf62, EEF1AKMT4-ECE2, ALDH3A2, CCDC38, FAM161A,
HDAC1, ANP32A, EBAG9, TBL3, EPOR, NPLOC4, SYNGR4, NME2, SPATA6L, ZNF516, MEN1, PDZD8, SLC25A36, DNLZ, HSPA6, FAM117B, FTCDNL1, ZBTB37, PHAX, SF3B6, TM4SF1, CCT2, CNOT7, LAPTM4A, SLC7A10,
ICAM3, ASAP2, XPO5, ELF3, PRR12, PPT1, NME4, ZNF213, DHRS1, ELMO3, DIP2A, ARL4A, PC, SLC35E2B, RPL28, ATXN2L, CLPB, NSD1, SUCLA2, SMARCA1, TIMM29, ETFRF1, SLC20A2, H3-3A, S100A10,
GLE1, RPLP0, GPN1, TMC4, LRRC46, KDM2A, BRD3OS, MEX3D, CD2BP2, RMDN3, SIRT7, RPS14, RPL5, RCCD1, ITGA7, SURF6, VMAC, BTBD16, ANKRA2, SP1, FBXW2, DHX9, TMEM120B, TUBGCP3, BAD,
CPSF4, MSH4, SPEF2, CPSF7, PHF1, ZFP36L1, LRRC14, BCKDK, PSMC3IP, IGFBPL1, LCN12, TASOR, USE1, CERS2, TRAPPC6B, TXNL4B, SERINC5, DCUN1D4, CCDC157, C1orf74, DUS3L, DRC9, MLX, OVCA2, WIPI2,
GARIN1A, TMEM116, GIT1, ATOX1, ACTG1, ZIC4, TOB2, GSE1, NIF3L1, LAMB2, KRT8, TM9SF4, EIF5, FAM53B, RNF111, CHPF2, STAM, LCAT, RHOA, SLC39A7, TMED6, CCDC142, PSTPIP2, GLA, BBS1,
SVOP, CDKN2AIP, ADAM11, ZSCAN16, SEC22C, SEMA3D, GAPVD1, TMEM179, ALG13, ACACA, LMF2, SCRIB, GABPB2, FOXD4, SLC16A6, KDM4B, SLC5A6, UBAC2, IZUMO4, PLK3, SLC2A4, HOXA10, PANK3, ZNF260, ANLN,
PILRB, ILF2, KIAA0753, TDP1, SPAG7, CAAP1, BLTP2, EIF4E2, ANAPC4, SLC25A17, NUDT16L1, DEPDC5, LYPLA2, RRM1, NADK, RALY, ZNF706, PEG10, RTKN, SYMPK, U2AF2, NBEAL1, MTHFD1L, HSPA9, HHATL,
SELENOH, SLC39A14, ERLIN2, RBM22, ISG20L2, PPP1R10, PPIL6, TPI1, ANO9, SEC24D, CACFD1, TEDC2, POMT2, FAM162A, GRK2, ROGDI, ZFAND4, HGS, RNPEP, HECTD2, TPM1, RTL10, SIGIRR, SMC6, BACH1,
PAIP1, CIMIP5, RIOK3, DCTN1, ZFHX2, UBE2V1, CD44, LYPLAL1, HIRA, RELT, TLE4, FRS3, WDR83, RIC8A, MVD, ACAP1, TRIM8, SLC27A4, GJC2, HDAC4, CDC42BPA, SLIRP-OT1, PPP1R18, ANKRD28, SCAND1,
NEIL2, NUP54, FOXA2, TCF25, ANKS1B, KITLG, EIF2B1, PRDM16, IFI27L1, NABP1, PTPN11, BRD2, RUFY3, ZXDC, KCNAB2, ARPC5L, EZH1, FBXL18, MARK4, HAGH, C1orf35, BICDL1, CRIP2, SDF2L1, POU2F1,
ARHGEF17, MFN1, H2BC26, DZANK1, LONRF1, ANKRD17, EEF1AKMT4, TMEM256-PLSCR3, ANKS3, ACAP3, C5orf15, NDUFS7, MTX1, CITED2, PSMA3, NASP, TMEM266, TRIM39, MIS12, GARNL3, TMEM44, TBPL1, C5orf47, C2orf68, C8orf76,
LAMTOR2, TXNL1, ERI2, CNOT8, HIRIP3, CNTNAP2, ACTL6A, SNRPA, DESI2, CCDC83, GRB7, FLNA, FIS1, ABCB9, MRPS18B, KMT2C, RAP1GDS1, CAPS2, NDUFS1, ZNF10, ELF1, PRIM1, STON1, TIMM13, PDS5B,
HMGB3, LY6G5C, SERBP1, VPS39, MRPS27, TDRD3, NACC1, NKIRAS1, DTX1, CNOT9, TMEM258, SNAP47, ABHD10, PHLDB1, RPS19, SWI5, DLX6, INCA1, BET1L, CSK, CNN1, TNFRSF4, CHMP3, INHBA, ZFAND2B,
FANCL, TMOD3, WBP2, GALE, CTTN, PHF19, H2AC14, GDA, LARP4B, ACTMAP, AHCYL1, DEF6, ORC1, MRPL39, TRAM1, PSMD11, THBS4, DIPK1B, SNUPN, ITGAL, HSPD1, COL9A2, MTG2, ZNF800, PIGV,
TPSG1, STK24, SSRP1, CEACAM1, GRK5, MPG, FBXO34, MTA3, ARL2-SNX15, SMARCC1, RPP38, SPAG17, PDE4B, MLPH, LYPD6, TYW1, NR5A2, SHISA5, UBA2, BLCAP, ZNF587B, MBD1, PPIB, TUT1, MRPL48,
GREB1L, THYN1, CKB, YME1L1, TMEM201, STRN4, ARG1, DUSP16, SRP14, TMEM82, MARS1, ZFP91-CNTF, TPTE, SPIDR, EIF2AK3, AAAS, RASSF4, KANK1, GCAT, SKAP2, SLC38A10, CCAR2, HK3, VCPKMT, MRC2,
NDUFV2, RAB3IP, SACK1E, PSEN1, PARP6, KHDRBS1, SLC35D3, ASAH1, DENND2D, ZC3H14, CCDC86, GET4, PPRC1, CFAP57, SPESP1, SDCBP2, GBA2, GPT, NSMCE1, TTC1, ZIC1, TEX52, ERCC2, SEC16A, UTS2B,
ATP1B1, POMT1, MDH1, ZNF316, SLC6A4, ELP5, CLOCK, REV1, COQ7, TREX1, CYP4V2, ZNF616, OSGEP, MED26, TNPO1, TRAPPC6A, RPS4X, MET, TMC7, RUSC1, EED, F5, VPS9D1, ISOC2, ZCWPW1,
CRLS1, DMPK, C2orf42, TRIM50, ITFG2, SQSTM1, FRMD5, ATOSA, MIOX, KCNQ2, ADHFE1, LAG3, CCT5, CASP6, RGS5, DEGS1, SF3B1, CHD2, SQLE, LAMB3, YIPF6, BLOC1S1, TIMM22, OPA3, MINDY1,
HAUS4, SLC17A9, FCER1G, CANX, TJP1, TMEM161B, KIAA0319L, ACAA1, HSD11B1L, PDLIM2, SPN, HSPB1, VIL1, HNRNPUL1, FJX1, OSGEPL1, PYCR1, CTDSP2, ZNF814, ENTREP3, SLC25A11, DNAJC21, DYRK1B, SMARCAD1, RBM12B,
ZNF329, UQCC6, OGA, CLDN16, LRR1, ZNF121, TLCD2, PRAF2, ZNF43, TMEM191C, TSEN15, PRKAG3, RGL2, JSRP1, PKP4, FHOD1, CILP2, PHLDB2, ABCE1, ANKRD33B, TXN, MUC6, CARD9, ZC3H11A, CD37,
SLC2A1, PANO1, RIPOR1, SEC61G, KIAA0930, FZD8, DYRK4, CPNE8, MTRF1L, MICAL3, PLSCR3, YTHDF2, MTCH1, STK25, FAM216A, RSBN1L, CEND1, LONP1, GFM1, MAPKAPK3, TOPORS, ATP2C2, CEP192, RGS14, IPO9,
AMT, PPM1M, ZNF586, EMC2, ZNF384, GABPA, GUCY1A2, UPK3B, AXIN2, MICOS13, EIF4H, SNX14, PBX3, ATP1A1, LIN7C, NCOR2, RIMKLA, ARID3B, PLEK2, ABCF1, HSPB6, SLC25A15, PEPD, ZNF775, ARVCF,
EPPIN, PYGB, FUZ, HSPB8, E2F4, RIPPLY2, MARVELD2, C19orf85, PSMG1, CEL, RECQL4, AKAP8L, COA4, GPR176, MIA-RAB4B, EIF2AK4, ZNF730, PSTPIP1, POLR3B, ARMC5, AQR, PTGES3, ATIC, ZNF143, SPDYA,
BOD1, COQ8A, STAT6, ENPP3, WNK4, CBFA2T2, BUB1, GLT8D1, ZNF575, SHCBP1, ANKRD13D, TBK1, CHEK2, LRRC1, DNAJB1, RNF40, MMP24OS, NDUFAB1, ALDH2, CTRC, CYSRT1, TAF1D, PATL2, TIGIT, ZNF843,
CAST, G2E3, RPS12, RFWD3, TRMT61A, SHKBP1, FOXRED1, MNMIP1, ARHGEF37, PEX10, FGF18, TMEM238, UBAP2L, CAPN12, DIS3L, CCNT1, SIAH1, NAA15, RBM15B, GNA11, EDRF1, DNAJC4, VWA7, PNMT, STARD7,
ZNF3, H2AC12, DUS1L, DNAAF1, SALL2, PCNX3, ANKLE2, ARHGAP40, P2RX2, RAD51D, SMARCD2, CLSTN3, GPR162, RPL9, USP8, TECR, MRPL33, PPIL2, FSCN3, CDIP1, INTS2, TAPBP, PSMA1, ELL3, PCGF3,
TMC6, MTRFR, HMGN3, PEX39, ATP6V1G2, SLC35B2, RHOBTB1, HMBS, DOK7, RFC2, CCNB2, BCR, SLC30A5, GDF15, LRP2BP, INTS3, TMEM165, NADSYN1, BTBD18, TLE3, GGNBP2, NFE2L3, ST3GAL1, LEFTY1, SLC18B1,
POLR2J3, CSDE1, NDUFA10, ZNF200, LRP5L, ACTN4, CPT1C, BTG1, B2M, HAVCR1, HYCC2, BDH2, STMN1, CTSC, MIER1, LYRM2, AIRIM, RPL10, SCLY, JKAMP, NFYC, KNTC1, LHB, ORC2, FOXP2,
GANAB, FAM222B, TOR2A, ABHD16B, SETD9, SMG1, KMT2B, JADE2, TADA3, KAT6B, DHRS11, CSNK2A1, NUCLEOLIN, ANP32E, PYGO2, INF2, PDE1B, UBE2D3, SSR2, ZNF446, NET1, GGPS1, SEC61B, FBXL19, SLF2,
SMARCB1, ZFTRAF1, SURF2, PSD4, ARPC4, TMBIM6, SRRT, NUP42, DCTPP1, DCUN1D3, EIF4G2, DIRAS1, CC2D1B, CDC42EP2, NARF, ZNF692, ASAH2B, CD151, VPS26C, CCDC106, DAP, ZNF319, CCAR1, SGF29, SLC13A5,
ASMTL, PSMB8, ANTXR2, RHBDL1, ZFP36L2, HNRNPA2B1, ZNF414, SLC5A2, BAG4, NIPBL, ATG16L1, SHARPIN, WDR62, HSPA4, RABL6, POLB, PNPLA7, CEP44, TRAPPC2, SIN3B, U2AF1L4, PCBP2, RPL24, NMT1, C9orf85,
LETM2, SRPRA, PRKD3, CALM2, LENG1, ZKSCAN2, HINFP, STC2, CEP170B, ADAM19, PDCD6IP, GMEB2, FBXO8, GEM, MRM1, PARP3, ALB, ANO5, EXOSC6, NDUFS6, TUBGCP2, TMEM175, DSE, ACP2, LRRC37B,
MCRIP2, PKN3, DUSP1, TCP1, DAGLB, CISD2, NUP153, MRPL54, ACSF3, SSR3, SLC33A1, ROM1, RAC3, EEF1AKMT3, NDUFV3, SARDH, UBA52, VPS51, ADGRE5, PRPH2, AGO2, NUDT4B, DDX24, CD24, SLC33A2,
PLPP5, MAPK6, MOV10, CHST12, CTSH, SRCIN1, HACL2, FANCD2, MAPK1IP1L, DPH5, DAZAP1, STIL, KCNRG, LMO7, GTF2IRD1, CLSTN1, LYL1, SPIB, MBTPS1, BICC1, SLIRP, EIF4A1, TNRC18, BHLHE40, AHCTF1,
PMM2, ZNF740, ZNF618, CETN3, MAB21L3, ANKRD36C, GAK, TP73, ZMYM2, SCG3, ADAR, H2AC25, NIPAL2, STK17A, PYROXD2, NHERF2, STARD10, STAT2, GNS, CDK17, BAHCC1, SSBP4, LIMK2, MLH3, EPS8L1,
CAMSAP2, NR2F6, ZNF236, KANK2, KIAA1143, PNPLA2, DRC10, MRPS33, ABCD3, EXTL2, TERF2, RPS15A, GNB3, IGLV1-51, DCTN2, DNAH10, SETD5, MST1, NEURL3, ZFP91, GSK3B, CTPS1, VTI1B, CHUK, XPO7,
SRRM1, KANSL3, JMJD1C, ZFR, CORO1A, ETV7, FLT4, MAK16, FAM20A, RAD9A, DUSP6, ZDHHC7, IREB2, SGK1, PAGR1, YIPF3, BCAP29, PSTK, SLC60A2, ERF, YAP1, AHCY, KLC4, TMSB4X, SLC16A7,
WTAP, NSRP1, WDR18, TRPT1, ZNF587, MAP2K7, USP21, EHBP1L1, CTIF, RABGEF1, PLCD1, NFIA, ARL6IP6, DDAH2, ZNF7, SNX6, CCDC59, ESPN, XBP1, PDE7A, LRRC9, DCTN4, CTHRC1, MRPL17, PTPDC1,
FMC1, TOM1, UBQLN4, MYO15B, ATP6V1F, FAM76B, MCM3, ACTN1, UBXN2A, PAPLN, RNF123, WDR38, CCDC183, SPAG8, ELAVL1, PSMD2, TCIRG1, SMIM14, NELFCD, A2M, GALNT8, IRF8, TBCCD1, AEN, NDRG4,
RAN, RAD51, HP1BP3, CCDC137, KDM6B, SLC25A10, EXOC3L4, ERC1, CSNK1G1, KRABD2, MTHFD2, H2AC6, PRR4, EEFSEC, USP50, DPP7, GNG3, CDKN3, PLAC8, ETNK1, RPS24, NONO, PPFIA3, ZNHIT2, TRBC1,
NPB, HTR1A, CENPV, APOE, SYT17, CHD6, SLC7A7, SMAD4, KCNB1, RPS23, PDLIM7, GDF5, PLXNA1, EIF2B5, TSGA10, SRPK2, SLC51A, ZNF511, PLCB3, P4HA1, SLC43A2, SH2D5, FOXO3, ATAT1, UNKL,
C5orf24, GCLM, SLC8B1, ARF6, XRCC3, UTP15, CYP2D6, PIP4P1, RALA, MSL1, EPS8L2, MPPE1, PLCB1, ULK1, C1RL, SMC5, ALDH16A1, SLC30A3, INPPL1, DDX49, CENPN, DYNC1LI2, SOX5, CSPP1, SRSF9,
TRAPPC14, LRRC71, TSC22D2, VSIG10L, OTOP2, STT3A, SRRD, TUFM, SCD, GNE, DUT, SLC25A29, NAA60, PREB, VPS13D, TYMS, PCF11, CLK2, PLOD2, CHAC2, HMGA1, MLF2, VPS36, ORMDL2, APC2,
FN3K, CFAP61, KLF10, PSMC4, DTYMK, LARP4, STKLD1, GTSE1, DPF1, BACH2, MPC2, SEL1L3, ADSL, IMPA1, MPHOSPH8, FEM1B, RSRP1, THOC2, GRPEL2, ECI1, SUGT1, NFX1, SSR4, ZC3H18, NUBP2,
CSNK1E, CAPN1, SMPD4, ZWILCH, HM13, PKM, H2BC12, PGAP2, CPOX, ZNF207, DGKQ, TMEM179B, NR2C2, AP2M1, BICD2, PTGER4, SEMA3B, SLC12A4, COA7, CA11, TSR1, BEX3, ATP11B, AKAP8, VAC14,
PPP2R5C, CAPN2, SPCS3, ADGRG6, ZRANB3, SNU13, EML6, WDR27, DDX41, TIGD3, KHK, DSCAML1, CCDC124, CCND3, ADK, PAX8, SIK2, ATF1, MPV17, RARS2, SVIP, OARD1, EZH2, TXNDC15, RAB5A,
RPS6, PARP9, POLN, ADAM9, B3GNT8, RIT1, ALKBH2, CEP250, DPYSL4, SPSB3, SUB1, GSTZ1, ZNF573, CSPG5, DLK2, MRPS28, USP37, HDHD2, LSR, RNPS1, DHFR2, DCAF17, CORIN, MAP4K3, MPHOSPH10,
BRCA1, FKBP11, RBM4B, PPFIA1, FOXJ3, PCNP, SIX5, PHF11, NAA50, MTF1, CSAD, EPC2, SYNM, ZNF20, MMP16, NPM3, WDR43, DGAT1, PRKAR1B, HAS3, NOTUM, C20orf204, YPEL4, AVIL, STX16-NPEPL1,
ARPC4-TTLL3, STRAP, ATP6V0C, KMT5A, IGF2BP2, KRT15, YBX3, PRDM10, GALNT1, SEC11A, GORASP2, MAMDC4, NMB, ZNF687, CHFR, DALRD3, TTC36, GNAI3, MRI1, BMP1, RNASEH2B, ATP2A2, ENSA, HCFC1R1, ANO1,
ADAT1, SERPINF1, PLA2G4B, LRRC8D, BORCS5, SAE1, SMTN, ICAM1, KDM3B, MBD4, HNRNPUL2, MTFR1L, DUSP13B, PFDN5, KCNH3, INAVA, COQ4, MEST, UBB, TP53I11, FRMD6, TNK2, COL11A2, DHX34, SDK2,
SPHK2, RDH5, IFRD2, IL5RA, B3GALNT2, LRRC41, NEK10, ZBED8, NSMF, LYPD1, DPP3, PBXIP1, PRC1, ATP5MC2, TNNT2, MEIS2, ZNF709, TSPOAP1, CHADL, NR4A2, RSAD1, PTP4A1, SPAG4, CCDC154, GULP1,
PPP2R2A, TATDN3, TMEM187, THEM4, ZNF684, ST7, SS18L1, ESAM, RPS3A, DECR2, VMA12, ICAM4, ANXA4, TMEM237, DZIP1L, LPIN3, SLC9B2, UCHL3, DPP8, PEX19, LDHB, C20orf144, RASSF1, BIRC6, MBD6,
PRRC2B, NAB1, RAB33B, QRFP, TRIM4, TOMM22, SPTBN5, ARPC2, COX14, SLC14A2, CD81, TYMP, FAM120AOS, A3GALT2, TOR1AIP1, TBXAS1, GNPAT, MORN1, MYD88, SEC61A1, FLOT1, FADS2, H3C1, WDR74, SKIDA1,
SRSF2, BICD1, ABCA4, SWT1, FAM229A, SH2B2, MIF4GD, SLC30A6, TCF3, REC8, NDUFAF7, LGR4, SCAMP1, H3-4, TRIT1, FAXDC2, NSUN3, ZFP69, MAGED2, COASY, ZDBF2, C1orf174, EPHA2, TRIM25, SIMC1,
ELL, CSNK2B, DVL1, KLHL35, PYCARD, KMT2E, TOMM40, NR1H3, TMEM129, GUCD1, REEP5, EXOSC10, ACBD4, LAP3, NDUFS8, HAUS3, LTBP3, RBM19, CTDSP1, ZMYND12, DTD1, AIP, FZR1, PEX16, SRP68,
FAM13A, SRGAP3, HMGCL, DBI, TLN2, C19orf38, NFIB, GLS2, LGALS4, ARHGEF40, TRPC1, TMCC1, MTHFD2L, CTSZ, ZHX3, KRCC1, TENT2, PYCR2, CHD1L, ATG13, SLC16A5, RBBP4, USP11, SNRNP70, RCOR1,
NOL7, RBM15, PRMT1, EXD3, TPD52L2, ZC3HAV1, TEX264, MAP2K3, HDHD3, TOMM20, RPTOR, UHMK1, XPNPEP1, MICALL2, CHRNA10, ANKHD1, ROPN1L, HSD17B8, ACTR3, SARAF, ZBTB5, NBPF12, NCBP2AS2, KLF7, TEX48,
TIMM17A, RARA, PALM, ANKRD37, PPP1R13L, CNOT3, PDE8A, RO60, RER1, TUBA3E, BUD23, SOX15, HMOX2, DENND6B, ZKSCAN1, DHRS7, PITX1, TGFBR3, ADCY4, PNCK, SACM1L, NDUFAF6, SCN1B, RAB11FIP3, HSD17B6,
TAF10, C17orf75, RPS16, DAGLA, SEC23B, TAF4, NAGLU, ZCCHC2, CTNND2, PIDD1, ZNF620, COMMD6, DDX17, FXR2, SCAF1, MED29, CTDNEP1, DESI1, CDC73, MAP3K12, LMNB2, MDM2, SLC22A2, POFUT4, NACAD,
MFNG, SPSB2, KIF22, ALG9, AURKC, SH2D6, ZBED3, CREB3L1, EDC4, TBCC, EIF4A2, BTBD19, MFSD12, RIMOC1, COA5, CFB, RPRD1B, BUD31, PBX2, CLASRP, RASSF7, YWHAZ, TMA16, CCNH, CAD,
FKRP, CCDC24, HCLS1, GPSM3, CTU2, LTC4S, SMIM26, ZNF496, LGALS8, HNF1B, KIF1B, TPT1, TRGV1, PRXL2B, KIF12, TIPE2, TIA1, LOC730098, SETD6, PLEKHB1, SLC38A2, TAMM41, C1orf56, MAPKBP1, VAX2,
CATSPERG, C22orf39, CHTF18, TLN1, SAMD11, TYW5, CTNNAL1, WFDC6, AURKAIP1, PDAP1, IDH1, MKRN3, ITIH2, ANKRD11, DGCR8, BORCS7-ASMT, EIF2B4, IL5, WDR37, ANKRD12, SAP130, VARS2, MYL12B, FOXA1, APTX,
CENPX, F8, SPATC1L, SEH1L, GATM, CHN2, ZNF655, TM2D2, DNAAF5, ZZZ3, SNF8, DDX23, ITGB2, TF, EIF2A, DCXR, VWA5B2, BOP1, ERP29, BCAM, TCF7, UBXN1, KDELR2, ENC1, LRP8,
SAFB2, RPL41, RNMT, ZC2HC1C, VCP, UBE2Z, ZNF649, LTAP1, AOC2, TMEM265, ARMH1, SMC1A, IL6R, TES, B4GAT1, PRDM11, F2, VSIG10, HOMEZ, KEAP1, ZNF668, BBIP1, MYCN, TSTD1, BRSK2,
MND1, AP2B1, ANTKMT, NAT10, TMEM250, CARS2, TLCD1, ELFN1, ZC3H13, ZNF233, ZBTB11, PPP5D1P, MEGF6, FDX2, MIP, TOP2A, ZNF34, VILL, ZNF79, NSUN4, RPL13A, RNF170, CAPRIN1, PREX1, SUGP2,
ADAM15, EFCAB5, ZGPAT, GPRC5C, RAPGEF1, GRB2, POLR2C, HYLS1, SETBP1, ZNF547, STPG4, AP1AR, CHURC1-FNTB, NPEPPS, RPL11, CDK2, SMAD7, SMNDC1, NEK8, KIF21A, STRN3, RPL26L1, NDUFC2, EMC9, ZNF518A,
SRSF1, LRRC73, CWC25, ATG4B, PHKG1, LMNA, PILRA, CLK3, EBP, DCP2, MYO1C, KCTD11, INSIG1, SLC35E1, MTERF1, CCDC62, VAPA, RPL15, ARHGEF1, GOLGB1, PITHD1, ST3GAL3, CENPT, SLC23A1, ARIH1,
MAP4K2, AMIGO3, LAMC1, SEMA4A, NUP62, QPCTL, TMCO2, DND1, ARFGAP1, DIAPH3, KHSRP, FOSL2, VPS4A, PSMD9, TRA2B, TTI1, ARFRP1, FAM234A, USP22, EIF2AK1, WLS, APP, SMG7, POLD1, NOP53,
RPS13, UBXN4, LAMTOR1, PECAM1, SART1, OCIAD1, WDR54, POMZP3, MARCHF4, COPG1, TPM2, HDHD5, FANCC, SS18, SNCG, CFAP157, PCDHGA7, POLD3, ACHE, SIRT1, LRRC28, SDHC, ADAMTSL5, TMEM184A, IRF2BP2,
SERPINI1, TGOLN2, CCT6A, CALR, TERB1, SLC66A3, CCT3, PMEL, COMMD5, LENEP, PIGQ, MAML2, ATPSCKMT, ZZEF1, PHIP, LRP5, SOCS1, MSH6, ZKSCAN5, ARL6IP1, FRA10AC1, AMBP, ZBTB38, DNM2, NR0B2,
NOP14, YJU2B, TRIM35, COXFA4L3, PIGW, H2BC18, LRWD1, STUM, PPAN, ELOVL1, TASOR2, BTN2A1, ZNF581, SLC15A3, AMDHD2, ZNF211, DCAF11, NSUN2, HOXA4, PLD1, PSMD7, TMED4, LONP2, SPRY1, RAPGEFL1,
TNS4, CXXC5, SSX2IP, CCDC181, FBXW4, TMEM184B, ZNF24, FAM53A, STRADA, EXOSC8, H1-5, ARID2, AP4M1, USP39, ETV4, FAM89B, ZNF343, FAM194C, FBXO4, ASPDH, E2F3, NDUFB3, VEZF1, DLGAP4, GPBP1L1,
ATP8B3, KHDC4, KLHL11, RRP9, CCDC28B, UNG, PODNL1, ASIP, TPRN, ADCY3, TUBB4B, C10orf143, NUP214, HOXC5, PARP8, MRPS30, NECAP1, KIAA1958, TRIM65, GOLM2, SUSD2, ASB16, ZNF584, HDAC10, YY1AP1,
EIF3D, LDHA, RNF220, ANPEP, C3orf86P, ARHGEF10L, MRPL16, UBE2E1, PHF2, FTSJ3, MAN1A1, MRPS2, UBAP1L, TMED5, PPFIA4, SH3BP2, KDM5C, ITK, BCAR1, ABHD1, MPDU1, PAFAH1B3, CCT8, IDH3G, NPAS2,
USP1, MXRA8, GGCX, ANKRD13C-DT, HNF4A, PUSL1, SPG7, RBM18, TPH2, SPMIP4, FGFR1, GPN3, SCAP, UBE2H, RPS9, LSM3, TTC9C, ZNF346, ITPR1, RRM2, TSPAN31, PKMYT1, PJVK, LYSMD4, FXYD3,
B4GALT2, CYRIB, ST7L, LLGL2, PNMA1, NECTIN2, NMBR, XPO6, RPAIN, PUM2, PPP4R3A, SRSF3, DMAP1, POC5, PHLDA1, CLK1, QTGAL, UNC93B1, FNDC3B, CUL4A, HNRNPA1, SS18L2, ZCCHC8, ANKRD50, WDR90,
PUF60, BIN3, EPS15, ASB3, AKAP1, MARCHF3, H2BC3, CNPY2, ECT2, DSN1, ZFC3H1, GNG4, UBA5, PI4KB, TBC1D22A, C2orf76, COX15, TSTD3P, HYI, USP17L24, CAB39L, RNPEPL1, TUSC2, RPRD2, ADAMTS9,
UHRF2, EIF6, NEK5, PHYHIPL, DGKI, FAM135A, MTHFS, PTGES3L, TSPYL1, DHRS4, SF3B2, IST1, RPL17-C18orf32, SRSF11, PNISR, PEX12, ENAH, ZNF227, PRPF40A, SLC25A6, BMP8A, UGDH, MFSD2B, OGT, DHRS9,
H2AC20, SLC25A37, ATP13A1, AGPAT1, CDC37, MATR3, PDXK, CCSAP, LDLR, PIP5K1A, MDC1, PTP4A2, UBA1, MED1, AVPR2, NBPF1, MCM5, CHKB-CPT1B, MATN1, CSKMT, PDP1, GPR153, TAF6, DENND5B, HIP1R,
MID1IP1, ACAD11, TGIF1, SLC6A9, AP4S1, MBNL3, TNIP1, AP2A1, ERCC1, CAMTA2, FNTA, NNT, ADCY7, RPL27A, OOEP, ARB2A, SNAP29, ITPRID2, ADGRL1, RBBP6, ALKBH5, MED17, PROSER3, NIT1, GOLM1,
NLRC5, COQ3, VGF, EFNA4, MT-ND1, TRIM34, SAMD14, TOR4A, PDGFRA, PMP22, ZNF761, ZNF345, CLIP1, PHF3, SIPA1L1, WDR81, CCDC146, KPTN, GPS2, FUS, AKR1A1, ST20, RSKR, IGF2R, RUBCN,
MYEOV, SLC9B1, YWHAH, SLC38A1, DST, EREG, TRPM4, PHKG2, SLC26A1, MFSD2A, HDAC6, TAPBPL, SPHK1, SP3, GCNA, ARF1, SDHAF2, TNFRSF10B, GLS, NAAA, PAICS, STAG1, GTPBP4, SEZ6, INKA1,
SLC25A12, RALBP1, ACIN1, BMPR1A, NFATC3, PTRH2, MAN1B1, NFE2L2, FERMT3, TMEM223, EIPR1, ZBTB1, MZF1, GPANK1, GOLGA7B, CBLL1, SELENOI, SLC20A1, PRKRA, RBM25, HSF4, CEBPG, C16orf46, ZNF672, CD8A,
RPS3, CCDC42, MYADM, DDB2, POLG2, CDK4, TBC1D17, ZSWIM8, POLR2H, CLU, FAM120A, SLC16A4, HAAO, CEP43, C21orf58, HAPSTR1, NISCH, PNPT1, SETD1B, FST, CREB3L4, EEF1AKMT1, AP3S1, SNX5, C1QTNF8,
USP46, CCDC78, SUGCT, MIA, ARID4A, IGFALS, TMEM256, DUSP9, IPO7, YWHAQ, PGLYRP1, FBXO2, SRPK1, SRP72, ACKR5, GABPB1, LRP1, MYL12A, RAB11A, CCNK, ACADS, TUBA1B, LZTR1, BHLHE41, EIF4E,
TMEM200B, HOXC6, AFF4, APOA2, AFG1L, APBA1, CNNM3, PRMT5, ABHD17A, TOMM70, PAN3, CUTA, TRAF7, EME2, IFI30, ATP6V0A1, RCN3, MACROH2A1, ETF1, SSPOP, GFUS, ACBD5, ARHGAP1, PI4KA, SRGAP1,
NFYA, CDC45, GTF2B, MBP, PYROXD1, CUX1, ZNF335, TPBG, MRPS12, PTPN12, TNS3, SCAF8, SMIM33, SCAF11, RFX5, SZRD1, SND1
